# 2-dehydro-3-deoxy-D-pentonate aldolase activity

Organism: Escherichia coli K-12
Source: Gene Ontology annotations
Aspect: molecular function
Evidence codes: EXP inferred from experiment; IEA electronic annotation; IMP mutant phenotype

Catalysis of the reaction: 2-dehydro-3-deoxy-D-arabinonate = glycolaldehyde + pyruvate.

Genes annotated directly (2):
- yjhH (putative 2-dehydro-3-deoxy-D-pentonate aldolase): enables, IMP PMID:23233208; IEA
- yagE (2-dehydro-3-deoxygluconate aldolase): enables, EXP PMID:23233208; IEA

Identifier: GO:0047440
Parent terms: is a aldehyde-lyase activity
